# negative regulation of ovarian follicle development

Organism: Sus scrofa
Source: Gene Ontology annotations
Aspect: biological process
Evidence codes: ISS sequence or structural similarity

Any process that stops, prevents or reduces the frequency, rate or extent of ovarian follicle development.

Genes annotated directly (2):
- AMH (anti-Mullerian hormone): involved in, ISS
- HYAL3 (hyaluronidase 3): involved in, ISS

Identifier: GO:2000355
Parent terms: is a negative regulation of developmental process; is a regulation of ovarian follicle development
Regulates: negatively regulates ovarian follicle development
